Set: mmu-miR-3474
Species: Mus musculus
Database: Enrichr library miRTarBase 2017
Set type: experimentally supported targets of a microRNA
Resource: http://mirtarbase.mbc.nctu.edu.tw/

Genes (17):
- Bbs1 (Bardet-Biedl syndrome 1)
- Btc (betacellulin, epidermal growth factor family member)
- C1ORF21
- Capza1 (capping actin protein of muscle Z-line subunit alpha 1)
- Ctif (CBP80/20-dependent translation initiation factor)
- Ercc4 (excision repair cross-complementing rodent repair deficiency, complementation group 4)
- Ifit1bl2 (interferon induced protein with tetratricopeptide repeats 1B like 2)
- Ints8 (integrator complex subunit 8)
- Klf13 (Kruppel-like transcription factor 13)
- Pi16 (peptidase inhibitor 16)
- Plxnb1 (plexin B1)
- Taf1 (TATA-box binding protein associated factor 1)
- Taf1a (TATA-box binding protein associated factor, RNA polymerase I, A)
- Tapbp (TAP binding protein)
- Tbc1d13 (TBC1 domain family, member 13)
- Zfp689 (zinc finger protein 689)
- Zfyve27 (zinc finger, FYVE domain containing 27)
